Organism: Caenorhabditis elegans
Source: Gene Ontology annotations
Aspect: cellular component
Evidence codes: IBA biological aspect of ancestor; IDA direct assay

Genes annotated directly (4):
- apa-2 (AP-2 complex subunit alpha): located in, IDA PMID:15895077
- chc-1 (putative clathrin heavy chain 1): is active in, IBA | located in, IDA PMID:15895077
- sac-2 (Inositol phosphatase domain-containing protein;SAC domain-containing protein): is active in, IBA
- rme-6 (Receptor-mediated endocytosis protein 6): located in, IDA PMID:15895077

Further genes annotated to more specific terms (4):
- dpy-23 (AP-2 complex subunit mu)
- unc-17 (Vesicular acetylcholine transporter unc-17)
- aps-2 (AP complex subunit sigma)
- unc-41 (Putative stoned B-like protein)

GO term: clathrin-coated endocytic vesicle
A clathrin-coated, membrane-bounded intracellular vesicle formed by invagination of the plasma membrane around an extracellular substance.
Identifier: GO:0045334
Parent terms: is a clathrin-coated vesicle; is a endocytic vesicle
Child terms with annotated genes: clathrin-coated endocytic vesicle membrane (5)
